# HP_INCREASED_OVERBITE

Organism: Homo sapiens
Source: MSigDB 2026.2.Hs, Human Phenotype Ontology

Increased overbite. Maxillary teeth cover the mandibular teeth when biting to an increased degree. The feature is defined as a vertical overlap of the maxillary incisors over the mandibular incisors that exceeds 2 mm. [https://orcid.org/0000-0002-9338-3017, PMID:31468724]

Members (16):
- ALKBH8 (alkB homolog 8, tRNA methyltransferase)
- EP300 (EP300 lysine acetyltransferase)
- EYA1 (EYA transcriptional coactivator and phosphatase 1)
- GRB10 (growth factor receptor bound protein 10)
- GTF3C3 (general transcription factor IIIC subunit 3)
- HIVEP2 (HIVEP zinc finger 2)
- ITPR1 (inositol 1,4,5-trisphosphate receptor type 1)
- MYMX (myomixer, myoblast fusion factor)
- NSD1 (nuclear receptor binding SET domain protein 1)
- PPP2R5C (protein phosphatase 2 regulatory subunit B'gamma)
- PRR12 (proline rich 12)
- RIC1 (RIC1 partner of RAB6A GEF complex)
- SEL1L (SEL1L adaptor subunit of SYVN1 ubiquitin ligase)
- SIX1 (SIX homeobox 1)
- SPART (spartin)
- TAF4 (TATA-box binding protein associated factor 4)

Exact source: HP:0011094
